Acquired hemolytic anemias
Homo sapiens, Enrichr library PheWeb 2019

Set type: genes mapped to variants associated with a trait
Resource: http://pheweb.sph.umich.edu/

Genes (15):
AMIGO2, AMPH, DPP6, LYPD4, MCFD2, NXPH1, OR2D2, OR2D3, PACRG, PDZD2, ROBO1, RP11-302B13.5, SIRPA, SLC12A8, TTC7A
